GO term: regulation of nuclear division
Species: Sus scrofa
Database: Gene Ontology annotations
Description: Any process that modulates the frequency, rate or extent of nuclear division, the partitioning of the nucleus and its genetic information.
Identifier: GO:0051783
Parent terms: is a regulation of organelle organization
Regulates: regulates nuclear division
Child terms with annotated genes: regulation of mitotic nuclear division (78); regulation of meiotic nuclear division (16); negative regulation of nuclear division (33); positive regulation of nuclear division (32)
Aspect: biological process
Evidence codes: IEA electronic annotation

Genes annotated directly (1):
- MAD2L1 (mitotic arrest deficient 2 like 1): involved in, IEA

Further genes annotated to more specific terms (89):
- CCDC8 (coiled-coil domain containing 8)
- PRODH2 (proline dehydrogenase 2)
- PSMA8 (proteasome 20S subunit alpha 8)
- CUL3 (cullin 3)
- CUL9 (cullin 9)
- RAD51AP1 (RAD51 associated protein 1)
- SIRT2 (sirtuin 2)
- ZWINT (ZW10 interacting kinetochore protein)
- GPR3 (G protein-coupled receptor 3)
- SKA1 (spindle and kinetochore associated complex subunit 1)
- BUB3 (BUB3 mitotic checkpoint protein)
- HASPIN (histone H3 associated protein kinase)
- PLK1 (polo like kinase 1)
- ANAPC15 (anaphase promoting complex subunit 15)
- CHEK1 (checkpoint kinase 1)
- USP44 (ubiquitin specific peptidase 44)
- TOM1L2 (target of myb1 like 2 membrane trafficking protein)
- IGF2 (insulin like growth factor 2)
- IL1A (interleukin 1 alpha)
- UBE2C (ubiquitin conjugating enzyme E2 C)
- BORA (BORA aurora kinase A activator)
- BMP7 (bone morphogenetic protein 7)
- ANAPC11 (anaphase promoting complex subunit 11)
- NDC80 (NDC80 kinetochore complex component)
- GEN1 (GEN1 Holliday junction 5' flap endonuclease)
- ATM (ATM serine/threonine kinase)
- OBSL1 (obscurin like cytoskeletal adaptor 1)
- PDGFB (platelet derived growth factor subunit B)
- CDK5RAP2 (CDK5 regulatory subunit associated protein 2)
- TRIP13 (thyroid hormone receptor interactor 13)
- LOC100520426
- RCC1 (regulator of chromosome condensation 1)
- LOC110255302 (putative leucine carboxyl methyltransferase 1)
- MKI67 (marker of proliferation Ki-67)
- ZWILCH (zwilch kinetochore protein)
- HORMAD2 (HORMA domain containing 2)
- LOC110255326 (leucine carboxyl methyltransferase 1)
- ZNF207 (zinc finger protein 207)
- LOC100739557 (leucine carboxyl methyltransferase 1)
- RAD1 (RAD1 checkpoint DNA exonuclease)
- HORMAD1 (HORMA domain containing 1)
- FBXO5 (F-box protein 5)
- IK (IK cytokine)
- BUB1B (BUB1 mitotic checkpoint serine/threonine kinase B)
- TGFA (transforming growth factor alpha)
- XRCC3 (X-ray repair cross complementing 3)
- LOC100626661 (leucine carboxyl methyltransferase 1)
- CAV2 (caveolin 2)
- PRP4K (pre-mRNA processing factor kinase PRP4K)
- CDCA2 (cell division cycle associated 2)
- CUL7 (cullin 7)
- NANOS2 (nanos C2HC-type zinc finger 2)
- STRA8 (stimulated by retinoic acid 8)
- RB1 (RB transcriptional corepressor 1)
- CDC16 (cell division cycle 16)
- FBXW5 (F-box and WD repeat domain containing 5)
- PDGFRB (platelet derived growth factor receptor beta)
- DYNC1LI1 (dynein cytoplasmic 1 light intermediate chain 1)
- NPR2 (natriuretic peptide receptor 2)
- INS (insulin)
- RGS22 (regulator of G protein signaling 22)
- DMRT1 (doublesex and mab-3 related transcription factor 1)
- NSMCE2 (NSE2 (MMS21) homolog, SMC5-SMC6 complex SUMO ligase)
- PDXP (pyridoxal phosphatase)
- MAD2L1BP (MAD2L1 binding protein)
- EDN1 (endothelin 1)
- SPDL1 (spindle apparatus coiled-coil protein 1)
- TEX14 (testis expressed 14, intercellular bridge forming factor)
- BIRC5 (baculoviral IAP repeat containing 5)
- NME6 (NME/NM23 nucleoside diphosphate kinase 6)
- ANAPC7 (anaphase promoting complex subunit 7)
- CDC23 (cell division cycle 23)
- RAD21 (RAD21 cohesin complex component)
- TOM1L1 (target of myb1 like 1 membrane trafficking protein)
- KLHL22 (kelch like family member 22)
- ANAPC5 (anaphase promoting complex subunit 5)
- SKA3 (spindle and kinetochore associated complex subunit 3)
- LOC100625764 (leucine carboxyl methyltransferase 1-like)
- NUP62 (nucleoporin 62)
- BUB1 (BUB1 mitotic checkpoint serine/threonine kinase)
- EPGN (epithelial mitogen)
- MAD1L1 (mitotic arrest deficient 1 like 1)
- ZNF605 (zinc finger protein 605)
- CD28 (CD28 molecule)
- ZW10 (zw10 kinetochore protein)
- LRP5 (LDL receptor related protein 5)
- EGF (epidermal growth factor)
- EREG (epiregulin)
- WEE2 (WEE2 oocyte meiosis inhibiting kinase)
